Organism: Drosophila melanogaster
Source: Gene Ontology annotations
Aspect: molecular function
Evidence codes: ISM sequence model

Genes annotated directly (6):
- CG15279 (uncharacterized protein): enables, ISM PMID:16916974
- CG1698 (uncharacterized protein): enables, ISM PMID:16916974
- CG4476 (uncharacterized protein): enables, ISM PMID:16916974
- CG8850 (uncharacterized protein): enables, ISM PMID:16916974
- List (Lithium-inducible SLC6 transporter): enables, ISM PMID:16916974
- NAAT1 (Nutrient Amino Acid Transporter 1): enables, ISM PMID:16916974

Further genes annotated to more specific terms (19):
aralar1 bdg blot CG13793 CG13794 CG13795 CG13796 CG31904 CG33296 CG43066 dmGlut Eaat1 Eaat2 Gat GC1 GC2 GlyT ine Ntl

GO term: amino acid:monoatomic cation symporter activity
Enables the transfer of a solute or solutes from one side of a membrane to the other according to the reaction: amino acid(out) + cation(out) = amino acid(in) + cation(in).
Identifier: GO:0005416
Synonyms: cation/amino acid symporter activity; cation:amino acid symporter activity
Parent terms: is a amino acid transmembrane transporter activity; is a solute:monoatomic cation symporter activity
Child terms with annotated genes: amino acid:proton symporter activity (1); amino acid:sodium symporter activity (24)
